# cochlear disease

Organism: Caenorhabditis elegans
Source: Alliance of Genome Resources disease annotations
Evidence codes: IEA electronic annotation

Pathological processes of the snail-like structure (COCHLEA) of the inner ear (LABYRINTH) which can involve its nervous tissue, blood vessels, or fluid (ENDOLYMPH).

Associated genes (5):
- eat-4 (Major facilitator superfamily (MFS) profile domain-containing protein;putative vesicular glutamate transporter eat-4): marker via orthology, IEA based on Slc17a8 (Rno)
- sulp-7 (SLC26A/SulP transporter domain-containing protein;STAS domain-containing protein): implicated via orthology, IEA based on SLC26A4 (Hsa)
- sulp-8 (STAS domain-containing protein): implicated via orthology, IEA based on SLC26A4 (Hsa)
- vglu-2 (Major facilitator superfamily (MFS) profile domain-containing protein): marker via orthology, IEA based on Slc17a8 (Rno)
- vglu-3 (putative vesicular glutamate transporter vglu-3): marker via orthology, IEA based on Slc17a8 (Rno)

Identifier: DOID:5463
Synonyms: cochlear diseases
Parent terms: is a inner ear disease
